Organism: Homo sapiens
Source: Harmonizome dataset Pathway Commons Protein-Protein Interactions
Set type: interacting protein
Association: protein-protein associations from low-throughput or high-throughput protein-protein interaction data
Measurement: association by data aggregation

Genes (19):
ATF4 BACH1 BACH2 CREBBP DDB1 FOS FOSB FOSL1 FOSL2 HOXD12 IKBKE IRF3 IRF7 JUN MAF NFE2L1 ZDHHC2 ZFP64 ZWINT

Gene set: MAFB
v-maf avian musculoaponeurotic fibrosarcoma oncogene homolog B. The protein encoded by this gene is a basic leucine zipper (bZIP) transcription factor that plays an important role in the regulation of lineage-specific hematopoiesis. The encoded nuclear protein represses ETS1-mediated transcription of erythroid-specific genes in myeloid cells. This gene contains no introns. [provided by RefSeq, Jul 2008] (NCBI Entrez Gene Database, 9935)
Link: http://www.ncbi.nlm.nih.gov/gene/9935
